Organism: Mus musculus
Source: TFLink, small- and large-scale evidence (part 2 of 2)

Targets, continued:
Ush1g, Drc2, Slc10a3, Gucy1a2, Zfp35, Ap4m1, Usp49, Washc3, Lrrc14b, Thg1l, Cdv3, Ddx55, Nkrf, Mef2d, Glipr2, 2210016L21Rik, Taco1, Ncam1, Abr, Luc7l2, Supt20, Sf3a3, Ndufb3, Ss18, Hsp90ab1,
Nrg1, Ptprm, Ndufb7, Pms1, Atp5mj, Clta, Zfp580, Ttc21a, Kcnj10, Shroom3, Fuz, Mrpl33, St3gal2, Mepce, Prkd2, Paxbp1, Brcc3, Ube3d, Cdc42ep3, Pias4, Zfp593, Glt6d2, Stoml2, Mtss1, Phf12,
Ccdc77, Ddx49, Mief2, Hexb, Nipbl, Cenpi, Pet117, Vash1, Nudt17, Nucks1, P3h1, Rasl11b, Dusp22, Abat, Myo1h, Golt1b, Matcap1, Timm8a1, Dnajc16, Ngdn, Zfp1006, Srebf2, Pex7, Cog3, Ccdc57,
Per2, Dapk3, AU040320, Psmc3, Wwtr1, Ogt, Myo1c, Slc35e1, Cct4, Catsperg1, Ubfd1, Ctbp2, Ubqln4, Ofd1, Zfp667, Sdhd, Zc3h15, Rab3c, Pou2f2, Kazald1, Mrpl27, Gm973, Eme2, Zfp959, Arl8b,
Suv39h1, Tspyl4, Fam53a, Kcns2, Brox, Cox18, Naa40, Tmem9b, Cd81, Ckap4, Sh3yl1, Mphosph8, Zc3h7a, Id3, Gpr85, Wdr44, Snx33, Itpa, Slc46a3, Kiaa0895, Gcsh, Adss2, Rps9, Ehmt2, Dync1h1,
Sar1b, Lrch4, Ccdc88a, Prmt8, Klhl20, Cnot7, Pcdh17, Ehbp1, Acss1, Ulk2, Saraf, Tia1, Sbno2, Tmem132b, Hltf, Clk2, Dctn6, Il4i1, Gas2l1, Catspere2, Dimt1, Smad1, Golga4, Atp11a, Cfap74,
Pin4, Pdp1, 2310009B15Rik, Trim21, Sgip1, Dstyk, Atp6ap1, Psmg4, Casp8ap2, Cacng2, Abca2, Mettl3, Akap17b, Rnpepl1, Pdlim4, Tnfaip6, Timm21, Rab40b, Crnkl1, Lifr, Lzts1, Foxred2, Cycs, Ndufv1, Nol10,
Fastk, Cfap46, Nacc1, Pim3, Ctdsp2, Tnik, Nefm, Mast1, Kif20b, Gpt2, Tnip2, Ubxn8, Disp2, Kbtbd2, Slc6a17, Fam32a, Slc25a16, Yif1a, Fxr2, Hc, Heatr1, Ehd2, Sh2d6, Popdc2, Amotl2,
Prpf6, Tnip1, Mrps27, Cox8a, Xab2, Pdia5, Nlrc3, Abhd4, Trex1, Cln8, Capns1, Npas2, Shisa7, Alg10, Impdh1, Dagla, Trim68, Megf9, Rfc5, Prdm1, Lrpprc, Rcl1, Zfp207, Itpr1, Pot1b,
Gpr108, B9d1, Slc25a42, Ruvbl1, Letmd1, Pot1a, Ints5, Tmem185b, Gm42878, Fbxo33, Cdc25b, Kank2, Me2, Sacs, Rnf40, Mamld1, Dexi, Pih1d2, Nptn, Pfdn5, Exoc2, Atp6v0d1, Gm42957, Hmgb1, Ccdc174,
Ttc9c, Nid2, Dis3, Rbm10, Sfxn5, Lrp1, Mrpl35, Vamp2, Fstl3, Amacr, Prkdc, Adprm, Rragb, Pofut1, Arl6, Rtkn2, Scfd1, Zfp287, Zfp27, Trip11, Mcc, Rab27a, Scrt1, Arih2, Nmbr,
Alkbh7, Mrpl53, Azin1, Fam234a, Septin9, Hgfac, Homer1, Cenpe, Gpm6a, Golga3, Celf1, Pum3, Pxmp4, Tmem101, Arf6, Tcf3, Pls3, Cdc123, Cpsf6, Tasor2, Atg4d, Baz2b, Garem2, Ttc9, Bbs5,
Tsfm, Slc5a9, Tbc1d17, Mcf2l, Fnip2, Atf5, Zmym4, Mbip, Togaram2, Pgam1, Gper1, Slc25a44, Erbb3, Utp11, Senp3, Klhl25, Acp2, Fbxo27, Scaf1, Ank2, Mta2, Zfp942, Zic4, Tma7, Tcea1,
Iqsec1, Fasn, Insig2, Tyw2, Tes, Rccd1, Ckmt1, Zfhx4, Ptpn1, Slc35a5, Atp1b3, Mrpl42, Tmbim4, Kif9, Dctn4, Hydin, Osbp, Ttc14, Rgs3, Pax6, Pyurf, Tmem106b, Gtf2a1, Ajuba, Qser1,
Nipal1, Fzd8, Trp53bp1, Prima1, Sdc4, Yod1, Fto, Cab39, Selenom, Fermt2, Cbarp, Apbb2, Tle1, Sh3pxd2a, Ap2b1, Txlnb, Wdr38, Rps16, Pigyl, Ndel1, Oga, Cfap300, Satb1, Pygo2, Ralgapb,
Edem3, Il6, Pgghg, Alpl, Zfp563, Fyttd1, Mreg, Nme1, Cib1, Sez6, Socs5, Mtbp, Atxn7l1, Mphosph9, Klhdc10, Sumo3, Epha7, Hs3st5, Slc39a6, Usp22, Tfg, Acy1, Itpkc, Acad9, Traf2,
Prpf4b, Ddx18, Btla, Pa2g4, Rbck1, Fdx1, Zfat, Lpcat3, Kctd21, Ppip5k1, Smdt1, Fam107b, Gpr75, Mrpl37, Cdh4, Ksr2, Rer1, Bud13, Dolpp1, Ppp1r7, Dcaf15, Brms1, Fgf10, Prelid3b, Cmc4,
Pqbp1, Tubgcp3, Prune2, Hsd17b12, Slc4a3, Nek9, Slc31a2, Apba1, Crls1, Eya4, Srrm3, Tial1, Rab11fip3, Lonp1, Maoa, Ift56, Gng12, Malsu1, Snn, Calb2, Armc9, Mgat5, Plp2, Usp48, Sp9,
S100a16, Riox2, Drc8, Cenpl, Fam76a, Net1, Nubp1, Pdk3, Cdk17, Nova1, Dtymk, Sncb, Alpk3, Cdc25a, Mrpl1, Fbxw10, Cnot1, Kpna3, Myrf, Hoxa7, Gtf2i, Chd1l, Gns, Snrpd2, Abcc4,
Ints1, Cstf2, Bag5, Dhx35, Aifm3, Tbx3, Dtwd1, Tctn1, Nudcd3, Caml, Pfkfb2, Mroh6, Sox4, Elp2, Lmcd1, Kdm2b, Thtpa, Fbxl14, Mdn1, Tmem42, Dgat2, Fam219a, Aste1, Donson, Lrwd1,
Sh3bgrl2, Tmem43, Nat8f1, Hspa8, Rnf20, Mettl22, Mrps34, Commd10, Slc38a7, Vezt, Chd4, Dnajb14, Atf4, Dusp5, Atg2b, Nkapd1, Suz12, Zbtb5, Shmt1, Recql5, Kctd9, Haus5, Gda, Rnaseh2b, Atp13a2,
Gins2, Isoc2a, Dmap1, Mroh1, Akt1s1, Asf1b, Rarb, Ubap2, Map6, Elapor1, Prdm10, Dok2, Fanci, Gtf2ird1, Cnksr1, Elavl3, Hspb3, Ubald1, Gm11042, Osbpl10, Cstb, Ccdc136, Kctd2, Shisa5, Smim33,
Zpr1, Armcx1, Kbtbd6, Tcf4, Acat1, Mtch2, Rab3d, Txndc12, Mrtfa, Sft2d1, Wbp1, Cdc34, Aars2, Diras2, Zbtb18, Dnah6, Ptdss2, Map3k9, Amdhd1, Atg9b, Cebpa, Tcta, Vps26b, Eif4e1b, Specc1,
Acacb, Fbxo16, Trmt61a, Ppp1r12b, Kat6b, Ogg1, Gm43720, Retreg2, Elmo1, Cnbp, Zfp7, Wdr83, Pprc1, Adhfe1, Trnt1, Gar1, Yipf2, Elovl4, Bcor, Rps19, Ccpg1, Adcy8, Tyw1, Nectin1, Tmc6,
Ccdc85a, Lman2, Chd2, Pcna, Naglu, Megf10, Tcp11l1, Setmar, Pdxdc1, Cln6, Zkscan17, Arl14ep, Naa15, Eef1akmt2, Meaf6, Zkscan5, Lrrk2, Myo9b, Srek1ip1, Memo1, Snapc3, Ech1, Ik, Slc25a18, Parp2,
Chchd5, Pex11b, Elf2, Relt, Rrp36, Arfgef1, Nedd8, Styk1, Kcnj2, Atf6, Magi1, Cpt1c, Tfcp2, Polr1b, Ttll5, Cntd1, Bambi, Eif1ad, St6galnac3, Eif4a1, Scn1a, Ammecr1l, Kctd5, Hmces, Pycr2,
Dclre1a, Unc50, Nup93, Gpr160, Odf2l, Cops6, Efhc1, Hmbs, Acvr1b, Zfp455, Aff2, Pdia6, Cirsr, Ube2i, Zfp668, Arl6ip1, Nsg2, Sgf29, Ctnna3, Imp4, Dgki, Slc1a5, Chmp3, Cldnd1, Eif6,
Hmcn1, Npr1, E2f3, Cfap298, Cdh20, Ephb1, Uqcc4, Msh2, Wdr24, Thumpd1, Vcf2, Hmga2, Tmem39a, Nemf, Lsmem1, Drosha, Kansl2, Ahcyl2, Ccdc9b, Rbm12b2, Kdsr, Lnpep, Aagab, Pdcl, Adcy10,
Gnai2, Armc1, Rmnd5a, Pml, Msrb2, Mtpn, Vrk1, Cpe, Akr1e1, Trir, Gtf3c5, Tdrkh, Cdkn1a, Tmem229b, Uggt1, Calm3, Carnmt1, Neurl2, Dnph1, Mtcp1, Astl, C1d, Heatr6, Mcrip1, Lims1,
Ndufaf7, Tm9sf4, Ppp1r3c, Osbpl5, Gpd2, Ears2, Ltbr, Tmem126a, Sorcs1, Spa17, Pygb, Abhd14a, Glud1, Sucla2, Spry4, Htatsf1, Rasgrf1, Rasgef1b, Myo1d, Nr1h3, Astn1, Atg101, Gm10699, Hs1bp3, Pask,
Hes6, Ddb2, Clec2d, Bhlhb9, Adgra1, Dnaja4, Klc1, Necap2, Gabpa, Vangl1, Snai1, Tbp, Mettl18, Hook2, Tprkb, Zmym5, Tmem132a, Nbas, Fam98b, Mdh1b, Kctd3, Itgb3bp, Srgap1, Zfp87, Aar2,
Zfp180, Paxip1, Alyref, Liph, Apba3, Zfp28, Gmds, Zfp764l1, Nrde2, Pds5b, Nicn1, Zfp3, Nphp4, Miga2, Crhr1, Lpin1, Ctnna1, Clcn5, Jade1, Cnpy1, Pou3f2, Hemk1, Chd9, Tmem223, Mtmr9,
Psmb3, Lap3, Hdac10, Sh3kbp1, Pole3, Rps2, Unc45a, Dpy30, Sir2l1, Zik1, Zfp974, Rnf139, Xpnpep1, Gorab, Ca2, Foxred1, Mtnr1a, Vcl, Acox1, Zcchc10, Acyp1, Fam3a, Enho, Dzank1, Anapc7,
Dcph1, Dab1, Etnk1, Gas2, Nle1, Trap1, Esf1, Mterf3, Gtf2h2, Amph, Sgsm2, Dnm2, Mob1b, Socs4, Ifrd1, Serpine1, Polr2h, Bcar3, Faf1, Nradd, Odc1, Lrrtm3, Eeig1, Smc3, Daglb,
Tmem25, Chac2, 9530068E07Rik, Ndufa13, Tpgs1, Ecsit, Fbl, Naa80, Slc25a14, Smad7, B3gat3, Tmem179b, Gng10, Map3k1, Iqsec2, Pitpna, Pgk1, Gnptab, Calm1, Ndufb8, Enc1, Dvl3, Taf1, Zfp946, Myl6b,
Ift52, Rusc2, Pepf, Cad, Slpi, Tmem116, Wdr43, Rrp1b, Bmal1, Hmgn3, Akap10, Cpz, Wdr11, Taf6l, Iqgap2, Kantr, Cdca4, Isoc1, Esd, Cd24a, Hdac9, Tmem94, Ccnjl, Gprin1, Zfr,
Brip1, Uck1, Mnt, Mapk1, Tmem260, Mtus2, Ssmem1, Srsf2, Calcb, Shc1, Ggh, Anapc11, Rpl36, Spdl1, Kat5, Atp5if1, Eeig2, Scg3, U2af1l4, Chrdl1, Il4ra, Cdc50a, Chchd2l2, Cks1b, Mid1ip1,
Plec, Parp4, Atp2b4, Emsy, Spsb4, Tecr, Slc39a13, Trio, Lyzl6, Eef2k, Cisd2, Bet1, Moap1, Mrpl43, Atg16l1, Zc3h10, Nfat5, Gabrb3, Mroh7, Ccnk, Shank2, Ccl2, Ube2g2, Snx32, Ube2d2a,
Lamtor1, Eda, Nadk2, Rab3il1, Nars1, Tma16, Cep85l, Zdhhc13, Dpm3, Ggct, Ift54, Kars1, Tmem258, Aadat, Zfp397, Eny2, Ythdf2, Rims4, Prpf38a, Adamts2, Atp5pf, Frg2f1, Spty2d1, Tmem266, Rnd2,
Swt1, Trp53i11, Ska3, Ppp1r15b, Usp40, 4833439L19Rik, Tubb3, Pet100, Plagl2, Fcho2, Ndufs1, Mmp15, Igfbp2, Elmod2, Psme2, Fgfr2, Atp5po, Espn, Psmb5, Btaf1, Drg2, Ndufc1, Sfr1, Vwa8, Cenpn,
Snrpa1, U2af2, Smad3, Morc2a, Cdk5, Slc66a2, Dpf3, Chrna9, Rhobtb3, Kansl3, Cx3cl1, Pcdhb2, Rpusd4, Map9, Lipt1, Gtf2h1, Wdr7, Mrrf, Rps6ka2, Zdhhc21, Il33, Ccnj, Rfc1, Eme1, Ctnnb1,
Vgll4, Kdm4c, Pdgfc, Ccdc38, Srrm2, Golph3l, Gatad2a, Myo5a, Dennd10, Spon1, Elk1, Rpl29, Sack1d, Cbln3, Tsc22d3, Lysmd1, Lyst, Zfp760, Psmb1, Slc27a2, Rpl27, Rerg, Cdk19, Ercc6l2, Csnk2a2,
Sp4, Lztfl1, Rorc, Rnf128, 1810010H24Rik, Phf21a, Sel1l, Samd8, Siae, Invs, Nsf, Fmn1, Uqcc6, Dnm3, Spop, Prkag3, Spsb3, Ubxn2b, Hpf1, Btf3l4, Tgfa, Slit2, Pdlim2, Ndufa1, Rplp0,
Slc25a36, Kctd18, Ccna2, Gtpbp3, Gm37988, Large2, Trabd, Ccbe1, Sub1, Mid1, Klc2, Mfap1b, Agap1, Btbd7, Mapk3, Lrrc27, Zmynd12, Prcc, Celsr2, Mrps10, Gm10549, Sgo2, Amd1, Cenatac, Txndc9,
Elmod3, Rps19bp1, Wbp11, Brms1l, Eif2ak3, Hikeshi, Gna14, Tor1aip1, Timm50, Slc38a3, Card10, Dapk1, Nfatc2ip, Pdhb, Anp32a, Lhx2, Gorasp2, Pik3ip1, Siral2, Adnp, Zfp281, Tut1, Ift70b, Erich2, Kdm3b,
Mtx2, Akap13, Casq2, Nek2, Faim, Atn1, Ngly1, Elmo2, Uvrag, Timm22, Pea15a, Cenpu, Wdr18, Eef1g, Pinlyp, Cxxc1, Calm2, Mpp7, Itfg1, Gng5, Bcl2, Slc7a7, Tent2, Ppm1a, Zfp444,
Gclm, Dhx32, Setd1a, Slc2a9, Coxfa4l3, Fbxw8, Phf14, Polr1g, Kyat3, Elovl1, Agpat5, Rsbn1l, Mapk4, Erich1, Rcc1, Abhd14b, Ap2a1, Abhd18, Arid3a, Nol4l, St6galnac6, Rpl10, Mtmr10, Polr2c, Hlcs,
Nabp2, Nrip1, Clcn7, Slc25a26, Rab34, Gm20695, Zfp467, Tbl2, Rrp9, Nbea, Snip1, Hspbp1, 1700001O22Rik, Rbm4, Tsen54, Ebp, Rnf113a1, Dcaf1, Nckap1, Gfer, Sbf1, Alkbh4, Cttnbp2, Gm10190, Ttbk2,
Adam12, Wipf3, Rfx5, Slc39a11, Fdft1, Tpd52l2, Fank1, Senp6, Gstt3, Klf2, Dbr1, Ccdc62, Nopchap1, Ttll1, Zfp709, Otud7b, Tmub2, Nmral1, Adap1, Arf5, Vwa5b1, Zfp114, Tet2, Trim34a, Polr2i,
Tcerg1, Ppp1r14b, Tmem70, Otud5, Csf1, Hexim2, Irf3, Vps33b, Pkd2, Cxcl14, Tsen2, Sepsecs, Gm10644, Sdf2, Taf5, Sec31a, Usp38, Snrpb2, Taf7, Ripply2, Dot1l, Cnppd1, Rnaseh1, Axin2, Aasdh,
Rwdd1, Cox6b1, Gli2, Surf4, Klhdc4, Ift27, Mxi1, Msx1, Klhdc3, Nfkbib, Rps21, Prodh2, Efcab7, Ddx41, Tpk1, Cnih3, Gtf3a, Btg1, Pdk2, Sema6d, Grik4, Slc12a5, Ikbkg, Nsmce3, Gpr183,
Csrnp2, Wdfy2, Tbl1xr1, Ikzf2, Yju2b, Dnaaf1, Hspb8, Nectin2, Afp, Rps27l, Tmem191, Ndufa2, Dohh, Rad54l2, Adra2b, Zfp354a, Scml4, Bms1, Timm10b, Rcan1, Rubcn, Flnb, Cog1, Eed, Crtc1,
Tti2, Ndufs7, C2cd2l, Calr, Pdss1, Vps28, Dek, Nme7, Acot8, Spred2, Clptm1, Odad4, Nfatc2, Atp6v1h, Limk1, Atg10, Mutyh, Magoh, Nkap, Samd12, Itgbl1, Yif1b, Pde4d, Gm29609, Lancl2,
Rbfa, Pgap1, Mtss2, Ranbp17, Gabpb1, Api5, Cdk13, Zfp148, Dram1, Nelfa, Olig1, Adam17, Med15, Rbm47, Abhd8, Oaz2, Mdh1, Rpusd1, Psmf1, Nacc2, Cert1, Med13, Ppfia3, Atp23, Dab2ip,
Ell, Ccdc63, Mpz, Tmem62, Trpm7, Atxn10, Phkg2, Tmem268, Ndufab1, Zfp574, Chtf18, Vps37d, Pcbp1, Fcmr, Insyn2b, Nalcn, Lin37, Mtus1, Tceanc, Utp23, Bbs1, Ing2, Lpgat1, Tomm7, Rps6,
Tspan17, G3bp1, Zfp526, Ldlrad4, Pus1, Klhl18, Adgrb1, Cib2, Sik3, Emc7, Mfsd1, Clu, Scn2a, Prdm4, Tigd5, Hnrnpul1, Dhx38, Zfp950, Dusp23, A830005F24Rik, Znhit1, Snrnp25, Cd164, Mrps21, Ap1ar,
Gm9955, Dhx30, Mpv17l2, Gramd1a, Rock2, Coq2, Ranbp2, Galnt16, Bpgm, Cops7b, Synpo2, Cyria, Podxl, Fubp3, Tnpo2, Shprh, Cmtr1, Mettl4, Shc3, Ap3d1, Got1, Map4, Grin1, Gtf2h3, Kiss1r,
Psmc2, Fads2, Actr1b, Rtl6, Kif7, Tmem87b, Dars2, Psmd11, Pxn, Zfp39, Gpatch2, Nhsl1, Wdr25, Nupr2, Cyp2u1, Cers6, Dgka, Spata33, Rpl13a, Kmt2b, Supv3l1, Aloxe3, Wdr75, Pyroxd1, Cox11,
Wbp1l, Zfp189, Ltbp1, Bahcc1, Ift74, Srsf10, Cdc37, Mex3c, Eif2b2, Myo10, Kctd10, Brf2, Vps37a, Tmem185a, Gtpbp4, Atg5, Dock9, Fn3k, Inpp5e, Kbtbd7, Dffb, Coro1c, Coa7, Naa60, Fbxl13,
Zfp655, Kri1, Zfp652, Ing3, Trappc1, Ccser1, Unk, Nr5a2, Appl2, Ubald2, Pigt, Ruvbl2, Zc2hc1a, Arhgap19, Ppp1r13b, Ncdn, Glrx5, Mob2, Igf1, Ccdc43, Helb, Fbxl18, Gm27029, Fbxw17, Kcnab3,
Ints14, Drc3, Pde4b, Mars2, Zer1, Cttn, Intu, Cux2, Haus4, Rflnb, Fgfrl1, Dip2b, Fmn2, Lrif1, Got2, Dcst1, Zscan25, Rab39b, Zdhhc14, Cyb5r4, Rbm18, Gad1, Rps13, Vps53, Nudt9,
Cables2, Ank, Cox6c, Elof1, Gtse1, Gxylt2, Zdhhc4, Pip4p1, Ccdc167, Dido1, Plgrkt, Erg28, Tab3, Cntn2, Gm5464, Thop1, Bloc1s1, Hey2, Comtd1, Alg9, Dennd4c, Mpv17l, Spin1, Copg2, Bche,
Utp3, Cep112, Exoc7, Sav1, Mcu, Asf1a, Rnf14, Fam20c, Nf2, Ssbp1, Vangl2, Mlf1, Ciao3, Tspan9, Smad4, Ampd2, Ccdc92, Aida, Crat, Pacsin2, Prpf19, Bak1, Fiz1, Sema3d, Carm1,
Cntnap2, Mbtps1, Calcoco1, Taf12, Dnajb4, Dipk1b, Gm10778, Ndufb11, Deaf1, Lypd1, Tmem18, Vit, Nr4a2, Hspe1, Plpp7, Ube2t, Phf6, Gtf3c2, Cercam, Inpp5k, Bola3, Bcl2l14, Cln5, Swi5, Thumpd2,
Cul9, Fbxo41, Calu, Drc10, Cpap, Fgd5, Sbk1, Rapgefl1, Rundc1, Arhgap22, D8Ertd738e, Atp5f1a, Ccni, Ten1, Adrm1, Inava, Cd99l2, Sipa1l3, Tmem222, Ubl4a, Mospd2, Cdan1, Ttc7b, Prr14l, Nod1,
Ddrgk1, Elavl2, Tdp1, Tpt1, Selenow, Zc4h2, Taf6, Ptprn2, Tbc1d14, Rtn4rl1, Olfml2b, Selenoh, Rap1gds1, Atxn7l2, Mvd, Myadml2, Triobp, Zfp69, Csmd1, Gcc1, Os9, Amdhd2, Galk2, Fam20b, Polq,
Luc7l3, Supt7l, Cnep1r1, Cyp2j13, Ddit4l, Tbx6, Fech, Gfm2, Radx, Tirap, St6gal1, Syngr4, Thra, Cdc73, Zfp119a, Abhd15, Zfpl1, Ablim2, Hnrnpf, Rcor3, Nxpe3, Noct, Ccdc107, Sema3c, Add1,
Dglucy, Kif18b, Zkscan14, Polr2m, Runx2, Catip, Otp, Cfap61, Ptn, Macrod2, Dennd5a, Ccdc92b, Psg16, Gphn, Ss18l2, Ndufa9, Coasy, Rnf141, Kif14, Acad12, Fam167a, Rundc3a, Bmp8a, Dnaaf4, Fam43a,
Spring1, Tox4, Taf13, Ppp1r37, Insyn1, Bcorl1, Dnajb5, Lima1, Mtmr12, Frs2, Mea1, Gdpd5, Fignl1, Rex1bd, Hsd17b4, Rps14, Zfp865, Scfd2, Srxn1, Mtfr1l, Alg3, Mief1, Iba57, Mtr, Dvl1,
Tbc1d20, Gm21974, Lhfpl6, Nprl2, Hectd4, Prmt7, Plekhm2, Slc61a1, Zfp664, Prkcq, Hspd1, Sort1, Tzmp1, Esyt2, Pabpn1, Exoc4, Dapk2, Stk16, Slc25a40, Coq8a, Atxn3, Ciao2b, Foxj3, Them6, Ankrd24,
Adipor1, Drap1, Ppig, Tmem209, Fkbp14, Adgrl2, Wscd2, Egr4, Nup50, Tubgcp5, Sash1, Rgma, Cers1, Ppargc1b, Ncapg2, Nfix, Lmbrd1, Dnmt3b, Nme6, Dnaja2, Csmd3, Magi2, Ppp4r3a, Npl, Trib3,
Zfp146, Prkag2, Zfp524, Setd1b, Uqcrq, Hsf1, Cdk2ap1, Fam161b, Cdc25c, Prdm6, Hycc2, Sdc1, Mtif2, Tax1bp1, E2f1, Slc2a6, AI987944, Uxt, Det1, Carinh, Usp20, Lsm1, Rab5c, Pid1, Mrgprf,
Mipep, Mylpf, Rplp2, Lrrfip1, Proser2, Sdhc, Gls2, Gm2a, Mnat1, Slc25a3, Slc26a2, Rhoa, Gbf1, Gnb2, Mapkap1, Daam2, Pkn2, Lingo1, Itga8, Pde1b, Commd9, Usp42, Nr1d2, Pnn, Ptprf,
Cetn3, Fzd5, B4galt7, Pcyox1l, Kcnh2, Rbm4b, Osgep, Rufy2, Atp1b1, Srgap2, Lca5, Brsk2, Rell1, Tulp3, Uba2, Ramacl, Osbpl2, Ryr2, Slc4a1ap, Dach1, Rasgef1c, Zfp112, Trim27, Cpne7, Ptpn21,
Itga9, Cdca5, Ebag9, Kcnb2, Noc2l, Tbck, Tchp, Nme2, Lmln, Pptc7, Ccdc191, Gne, Sgms1, Zfp513, Eps15, Pdf, Zfp960, Jak3, Homez, Pms2, Nsg1, Tmem143, Ube2v1, Caap1, Dennd6b,
Fam110b, Ccdc97, Denr, Apoo, Ptma, Zng1, Pmp22, Nrn1l, Slu7, Sptlc2, Stag2, Id1, Tspan33, Cep295, Akain1, Ckap2l, Dgke, Mrpl21, Spats1, Top1, Spata17, Klhl17, Gdf1, Cuedc2, Riok3,
Tbc1d10b, Khnyn, Fkbp8, Ndufa10, Stt3a, Fam3c, Aqr, Mlycd, Cdca3, Mmachc, Mrpl44, Rmdn3, Katnal1, Gm5113, Traf6, Zbed4, Hdac5, Uhmk1, Ppp2r5a, Dlgap3, Chuk, Atr, Trmt1l, Gskip, Dynlrb2,
Gm5468, Actr3b, Ccnf, Diablo, Enoph1, Rab8a, Sin3a, Bdnf, Fam227b, Dock5, Spata13, Itga2b, Etfdh, Zup1, Smg6, Npr2, Zfp458, Sh2b1, Taf4b, Zc3h11a, Whrn, Ift46, Htra1, H2az2, Bmper,
Prmt3, Spata20, Aaas, Smarcd2, Sec24a, Fbxl9, Uxs1, Mfng, Nr2f2, Ptp4a1, Gm44503, Rmnd1, Mkln1, Anks1b, Tex52, Nmnat3, Cyren, Tspyl2, Srsf11, Spag5, Dpysl2, Kcnk6, Usf3, Fam110a, Cdk7,
Grpel1, Siah1b, Hivep2, Rabgap1l, Ankrd44, Zfp202, Tbc1d12, Rnf145, Zfp248, Dap, Atxn2, Fbxo11, Shroom2, Safb, Pabpc1, Efcab11, Tmx4, Coq4, Rab33b, Adar, Slc37a3, Lrrc8a, Slx9, Nrep, Mettl5,
Slc29a1, Rps27, Cd2ap, Stag1, Rgs2, 1810062G17Rik, Urm1, Pskh1, Naa20, Ndrg3, Znrd2, Dnajb12, Cnpy4, Sypl2, Rexo2, Usp18, Suds3, Pdp2, Myl12a, Fam199x, Sdr42e1, Cul2, Nudt5, Endov, Gprin3,
Fastkd2, Ndrg4, Ccdc78, Atp8a1, Zfp687, Ralb, Dr1, Polr3e, Alg12, Coro1a, Gpr162, Gm20715, Ippk, Bicdl1, Lmtk3, Trim46, Zfp532, Mlxip, Larp1, Rnf115, Gatm, Vac14, Wdr76, Zfp449, Coa5,
Gm20431, Timm10, Nipa2, Cep83, Slc2a3, Sik1, Banf1, Ccdc87, Efnb2, Zfand2b, Zfp282, Iqgap1, Zfp961, Timm9, Zc3h12c, Traip, Zfp935, Tdrd3, Cited1, Snx7, Crcp, C1rl, Znrf3, Alkbh6, Pcx,
Rbms3, Gars1, Rbm38, Itga6, Tsc1, Set, Pvalb, Ing1, Pim2, Arrdc4, Tssk6, Mterf4, Gm5447, Cul4b, Lcorl, Timm13, Pogk, Hdhd2, Cfap52, Ydjc, Ppp3ca, Mrps7, Map3k15, Dynlrb1, Fra10ac1,
Zcchc8, Aebp2, Retsat, Arhgap23, Zfp41, Rtn4, Mtg2, Tbl3, Pacrg, Yju2, Zfp326, Erlec1, Rrp8, Prss36, Rad51b, Tmem11, Paics, Gtf3c3, Caps2, Traf3ip2, Gatd3a, Ube4a, Mlxipl, Maged1, Spout1,
Pabpc4, Ocrl, Steap3, Tbc1d4, Flad1, Lsm14a, Rabif, Aimp2, Lrrc8c, Tmem161a, Inhba, Gprc5b, Ccdc47, Chst9, Fbh1, Zfand2a, Rab2b, Fnip1, Sf1, Timmdc1, Hddc3, Otud6b, Elac2, Eef1akmt4, Phospho1,
Clns1a, Hlf, Nop2, Nfkb2, Spry1, Rab4a, Slc25a39, Oxsm, Dazap1, Pin1, Entpd1, Bbx, Pla2g15, Heatr5a, Atf7ip2, Trabd2b, Arpc1a, Abhd11, Ppm1k, Tnpo1, Chaf1a, Chn1, Ccdc137, Rps11, Ddx42,
Ccm2, Mtf2, Gpc2, Stk11, Jarid2, Lsm11, Rdh5, P4hb, Sdccag8, Arl15, Cdk4, Ankrd16, Cdc42bpb, Ppcs, Amotl1, Eif3k, Galnt17, Irf9, Vpreb1a, Hnrnpdl, Gpsm1, Csnk1a1, Osbpl8, Glra1, Dnajc19,
Slc33a1, Dnaaf11, Lrpap1, Wdr89, Las1l, Hipk4, Efr3b, Ndufaf1, Cggbp1, Ip6k2, Bclaf3, Yap1, Zfp704, 6430548M08Rik, Rnft2, Cdon, Cox15, Rnf227, Cops8, Mis18bp1, Qtrt2, Nr3c2, Fam161a, Mms19, Gjc1,
Tdh, Khk, Adgre5, Lrrfip2, Egln2, Mybbp1a, Ago1, Ttc4, Erc2, Fbxl20, Atp1a1, Zbtb24, Yipf6, Alg13, Yme1l1, Slc35b2, Utp25, Sec61a1, Dnajc15, Mycbp2, Herc2, Timm17b, Chpt1, Tsc22d4, Bhlhe41,
Ptges3l, Mavs, Zmym3, Zdhhc6, Lrrc52, Tra2a, Zmynd8, Mcidas, Zfp521, Nxt2, Dmrt2, Tcof1, Gabra2, Gm29427, Manbal, Stx18, Aatk, Chchd1, Cdr2, Sema3f, Rdh10, Nop56, Triqk, Rps17, Saxo6,
Psen2, Zfp46, Rhoq, Ubxn11, Wdr31, Vps8, Gcc2, Brd1, Dnlz, Iqce, Alkbh8, Tpx2, Cbln1, Epg5, Sap30bp, Utp6, Ccz1, Ier5, Mrpl54, Fam53b, Tomm40l, Ssh2, Pnkd, Myh14, Supt3,
Ubl3, Wdr3, Chmp2b, Mettl25, Trps1, Zfp975, Bod1l, Gpc4, Ank1, Tlcd3a, Atp9a, Ric3, Atosb, Srr, Mageh1, Perp, Bicd2, Nek11, Mt1, Natd1, Nrtn, Upp1, Slc7a2, Eef2kmt, Flywch1,
Arhgap39, Grn, Tenm4, Map3k8, Khdc4, Chst10, Rsad1, Gale, Rps20, Tceal8, Sec61a2, Slc60a1, Vps51, Actr3, Rpl41, Dnajc18, Cplx3, Tpd52, Hsd17b7, Cdkl3, Tpm3, Ezr, Epha10, Cipc, Repin1,
Mapre2, Iqck, 2010109A12Rik, Napepld, Saysd1, Eif3e, Olig2, Hmox1, Mc5r, Pdgfa, Nbl1, Scp2, Sat1, Cblb, Arfip2, Erh, Trmt1, Gatad2b, Kirrel1, Ikzf5, Ube3b, Ubr5, Fam169a

Transcription factor: Sim2 (single-minded family bHLH transcription factor 2)
